# protein-phosphatase-1

Organism: Homo sapiens
Source: Harmonizome dataset Phosphosite Textmining Biological Term Annotations
Set type: biological term
Association: protein-biological term associations by occurrence of biological term in abstracts of publications describing phosphosite on protein
Measurement: association by text-mining

Genes (184):
ACACA, ACACB, AHCYL1, AKT1, ANKRD28, ARPP21, ASS1, ATM, ATP4A, AURKA, AURKB, AXIN1, BAD, BCL2, CAMK2A, CASP8, CASR, CBL, CD22, CD300LF, CDC37, CDK1, CDK9, CEP250, CHEK1,
CHEK2, CKM, CPEB1, CREB1, CRTC2, CTLA4, CTNNB1, DCP1A, DUSP1, EGFR, EIF2AK3, EIF2B5, EIF2S1, EIF2S2, EIF4EBP1, ELK1, ERBB2, ESR1, EZH2, FAS, FOXO1, FOXO4, FOXP3, FXYD1, GJD2,
GPHN, GRIA1, GRIA2, GRIN2B, GRM7, GSK3A, GSK3B, GYS1, H3C1, HNRNPA1, HNRNPK, HSPB1, IFIH1, IKBKB, IL4R, ITGB3, KALRN, KCNB1, KCNMA1, KLRC1, LATS2, LMTK2, LTA4H, MAP2K1, MAP2K4,
MAPK1, MAPK14, MAPK3, MAPK8, MAPK9, MAPT, MDM4, MME, MST1R, MTOR, MYL12B, NCOA3, NF2, NFKBIA, NOS1, NOS3, OPRM1, PARD3, PDPK1, PFN1, PHB1, PIP5K1B, PKD1, PKD2, PLCL1,
PLN, POLR2A, PPARGC1A, PPP1CA, PPP1CC, PPP1R12A, PPP1R12C, PPP1R14A, PPP1R14B, PPP1R14C, PPP1R14D, PPP1R16B, PPP1R17, PPP1R1A, PPP1R1B, PPP1R1C, PPP1R2, PPP1R2B, PPP1R3A, PPP1R3B, PPP1R3F, PPP1R8, PPP1R9A, PPP1R9B, PPP2CA,
PREX1, PRKAA1, PRKCA, PRKCB, PRKCD, PRKCE, PRKCH, PRKCZ, PSMC5, PTK2B, PTPN12, PTPN18, PTPN6, PTPRA, PTPRB, PTPRH, PTPRO, PXN, PYGB, PYGL, RB1, RIGI, RPS6, RPS6KB1, RUNX2,
RYR1, RYR2, SF3B1, SH3BP2, SHC1, SIK1, SLC12A2, SLC12A5, SLC9A3, SMAD2, SMC1A, SNAP25, SNRNP70, SRC, SRI, SSTR2, SSTR5, STAT5A, STAT5B, STK11, STK3, TEC, TH, TP53, TRIP6,
TSC2, TTN, URI1, VASP, VIM, WASF1, WWC1, YAP1, ZAP70
